Organism: Homo sapiens
Source: GenCC gene-disease validity submissions

Genes (1):
- KAT6A (lysine acetyltransferase 6A): definitive (autosomal dominant, Illumina) PMID:16651658 PMID:22921202; strong (autosomal dominant, Labcorp Genetics (formerly Invitae)) PMID:25728775 PMID:25728777; supportive (autosomal dominant, Orphanet) PMID:25728775 PMID:25728777; definitive (autosomal dominant, G2P) PMID:25728775 PMID:25728777; 1 more

Disease: autosomal dominant intellectual disability-craniofacial anomalies-cardiac defects syndrome
Identifier: MONDO:0014558
